Organism: Homo sapiens
Source: Enrichr library Tissue Protein Expression from ProteomicsDB
Set type: proteins with high abundance in a cell line or tissue by mass spectrometry
Resource: https://www.proteomicsdb.org/

Genes (301):
AMDHD1, CYP11A1, SLC30A1, URI1, RPP14, MYO10, CYP17A1, PCDHAC2, TRMT61B, TARS3, GPR39, TTC41P, NUDT7, MARS2, TMC7, PRSS53, LONRF2, ADCK1, SEMA3F, WDR6, DHX40, GFAP, ABCB10, OTUD7B, DNM3,
CACNA1F, PEG10, ABCC3, PTOV1, DCAF13, GADD45B, MOCOS, APOL5, C1orf50, HSD3B7, RGSL1, ZNF274, CSDC2, KIF16B, LRRC58, DTWD1, NEDD1, CYP11B1, TESK1, SCG5, DTX4, KLHDC4, PNMT, CYP11B2, ERCC4,
NPAS2, METTL18, LDLRAP1, MDH1B, CYTH3, GIMAP6, ITPRID1, ALG14, ASAP3, PLEKHJ1, MED13, AK5, OR10J4, KDM5D, DYRK3, GTPBP10, FGF11, PDK4, CHST11, FASTKD1, RAPGEF4, DIP2A, TMEM147, XKR5, GTPBP3,
TTC21B, OSGEPL1, KCNAB1, SPOCK1, KIAA1191, MYNN, SAP30, RUFY3, BORCS8, FCN2, TOX4, TMEM175, TSPYL3, BBS2, FAM89A, TMEM236, SLC22A8, AMIGO2, CLASRP, C8orf58, RPS6KB2, GRB14, GRAMD4, MICALL2, DPP10,
ANGEL2, AP3B2, CLXN, GP5, WDR59, SHPRH, FABP6, GRM8, URGCP, CCN3, METAP1D, SNX21, PTPRE, ACVR1C, ZNF880, TTC33, PCDHGB5, LTB, PWWP2B, KCNJ5, DENND3, UCK1, CHKA, LRAT, LYRM1,
SLC4A3, KLHL4, AFG2B, KCTD7, PNMA8B, TYW5, PPM1E, TTC7A, MGARP, SMARCAD1, TSEN15, CST8, SLC22A14, PRKD1, ZSCAN18, FBH1, FHL5, KCNB1, KCNQ1, CHPF, OSBP2, RPS6KL1, STK11IP, FMO2, SLC7A11,
AZI2, SLC2A8, PTS, TNFRSF11A, ANKK1, MTG1, SLC27A6, FBXO21, CFAP100, N4BP2L2, PHYHIP, DAGLA, PLA2G4C, XBP1, RHBDD2, STAR, FCHO1, C11orf96, NR2E3, SNCB, GSPT2, PTF1A, USP29, CNOT6, ALKBH7,
PHYHIPL, STN1, YPEL5, CAPSL, LMF1, GSTA3, RGP1, CHRNA4, MZT2A, CDK5RAP2, KLHDC8B, MAP3K15, TRIM71, SYBU, CCDC60, CHCHD7, TBC1D12, SLC16A2, C1orf53, RBM46, CYP21A2, C2orf76, RTEL1, DEFB105A, DNAI7,
NPC1L1, CCND3, RAD51D, SLC46A1, AGTR1, EHMT2, ERCC1, MYPOP, PKIG, UCKL1, FIBCD1, ODF2L, AANAT, PORCN, RASAL2, LRMDA, WDR45, LAMC3, METTL17, GJA3, USP41P, DNAH3, AKAP6, SCD5, SMPD1,
KPTN, CARD8, PTP4A1, TERT, ALK, PPP2R3C, TH, NDRG4, C8orf34, TRAPPC6A, GDAP2, FAM20A, CBX8, FADS1, ANO9, HSD3B2, TMEM106B, SULT1E1, FAU, NGFR, GK5, SYNGAP1, MAPK10, PAPLN, ZAP70,
C1orf122, SAMD11, DCLK2, NAPEPLD, TRIP4, ZNF610, METTL15, CACNA2D4, PAQR8, TLCD4, LPIN1, MISO1, TUBB1, SLC23A2, CDC42BPG, PLEK2, GLRX2, CCDC172, RNLS, LIG4, DNLZ, TAF4B, CTDNEP1, MAPK7, SRARP,
MOG, TSHZ3, BBLN, PXDNL, SDHAF1, IL4R, TMEM101, TAPT1, NKIRAS1, TRMU, MOS, SLC37A2, ARHGEF19, DNAJC6, SOST, DDO, MIDN, NBPF7P, RMND5B, EPHA6, HYCC1, CYP3A5, PPP1R3D, AADAC, NTAQ1,
NLRP9

Gene set: adrenal gland
